# 1st branchial arch maxillary component (part 1 of 2)

Organism: Mus musculus
Source: Alliance of Genome Resources curated wild-type expression
Aspect: anatomical structure

Genes expressed here (498):
- Rarg: (TS17, RNA in situ) PMID:1966045
- Sp8: (TS15, RNA in situ) PMID:20059953; (TS17, RNA in situ) PMID:20059953
- Adh7: (TS15, RNA in situ) PMID:8621625
- Lsm4: (TS17, RNA in situ) PMID:20059953; (TS15, RNA in situ) PMID:20059953
- Nfkbib: (TS15, RNA in situ) PMID:20059953
- Tubb5: (TS17, RNA in situ) PMID:12533789
- Dlk1: (TS16, RNA in situ) PMID:24860997; (TS18, RNA in situ) PMID:24860997
- Pdcd6ip: (TS19, RNA in situ) PMID:37573008; (TS17, RNA in situ) PMID:37573008
- Gja1: (TS15, RNA in situ) PMID:14729836
- Cks1b: (TS17, RNA in situ) PMID:12533789
- Nop2: (TS15, RNA in situ) PMID:20059953; (TS17, RNA in situ) PMID:20059953
- Trps1: (TS17, RNA in situ) PMID:20059953; (TS17, RNA in situ) PMID:18054290; 1 more
- Hmgn2: (TS17, RNA in situ) PMID:20059953
- Nr1i2 (nuclear receptor subfamily 1, group I, member 2): (TS17, RNA in situ) PMID:20059953
- Irx5: (TS15, RNA in situ) PMID:20059953; (TS17, RNA in situ) PMID:20059953
- Prkar2a: (TS17, RNA in situ) PMID:24755349
- Btg1: (TS17, RNA in situ) PMID:20059953
- Atf6b: (TS17, RNA in situ) PMID:20059953
- 9030624G23Rik: (TS17, RNA in situ) PMID:20059953
- Bax: (TS17, RNA in situ) PMID:29775594
- Wnt10a: (TS17, RNA in situ) PMID:35831952
- Snai1 (snail family zinc finger 1): (TS15, RNA in situ) PMID:20059953; (TS17, RNA in situ) PMID:20059953
- Tro: (TS17, RNA in situ) PMID:12533789
- Mllt10: (TS17, RNA in situ) PMID:20059953; (TS15, RNA in situ) PMID:20059953
- Ahnak: (TS17, RNA in situ) PMID:11284963
- Six2: (TS17, RNA in situ) PMID:15634706
- Maged1: (TS17, RNA in situ) PMID:12533789
- Cd44: (TS17, RNA in situ) PMID:9847236; (TS17, immunohistochemistry) PMID:7507029
- Meox2: (TS17, RNA in situ) PMID:20059953
- Pqbp1: (TS17, RNA in situ) PMID:20059953
- Fgf10: (TS17, RNA in situ) PMID:12615071
- Tgfb1i1: (TS15, RNA in situ) PMID:20059953
- Hes1 (hes family bHLH transcription factor 1): (TS17, RNA in situ) PMID:20059953
- Zfp281 (zinc finger protein 281): (TS17, RNA in situ) PMID:20059953; (TS15, RNA in situ) PMID:20059953
- Dmxl1: (TS17, RNA in situ) PMID:41330162
- Rhob: (TS15, RNA in situ) PMID:10906464
- Tox3: (TS17, RNA in situ) PMID:20059953
- Trerf1 (transcriptional regulating factor 1): (TS17, RNA in situ) PMID:20059953
- Tbx15: (TS18, RNA in situ) PMID:15615879
- Tsc22d1: (TS17, RNA in situ) PMID:20059953; (TS15, RNA in situ) PMID:20059953
- Smad1: (TS17, western) PMID:38300806
- Vps4a: (TS19, RNA in situ) PMID:37573008; (TS17, RNA in situ) PMID:37573008
- Ankrd10: (TS17, RNA in situ) PMID:20059953; (TS15, RNA in situ) PMID:20059953
- E2f4: (TS17, RNA in situ) PMID:20059953
- Umps: (TS17, RNA in situ) PMID:22692683
- Vps25: (TS19, RNA in situ) PMID:37573008; (TS17, RNA in situ) PMID:37573008
- Tcf12: (TS15, RNA in situ) PMID:20059953; (TS17, RNA in situ) PMID:20059953
- Lef1: (TS17, RNA in situ) PMID:19303461; (TS17, RNA in situ) PMID:20059953; 2 more
- Pias1: (TS15, RNA in situ) PMID:20059953; (TS17, RNA in situ) PMID:20059953
- Irx1: (TS15, RNA in situ) PMID:20059953
- Polr2c (polymerase (RNA) II (DNA directed) polypeptide C): (TS15, RNA in situ) PMID:20059953; (TS17, RNA in situ) PMID:20059953
- Fzd3: (TS15, RNA in situ) PMID:35831952; (TS17, RNA in situ) PMID:35831952
- Ankrd54: (TS16, RNA in situ) PMID:19064729
- Srsf10: (TS17, RNA in situ) PMID:20059953; (TS15, RNA in situ) PMID:20059953
- Celf1: (TS17, RNA in situ) PMID:12533789
- Wnt6: (TS17, RNA in situ) PMID:35831952; (TS17, RNA in situ) PMID:26661618; 2 more
- Mafb: (TS15, RNA in situ) PMID:20059953; (TS17, RNA in situ) PMID:20059953
- Grb10: (TS17, RNA in situ) PMID:12533789
- Tgfb3: (TS18, northern) PMID:8050368; (TS16, northern) PMID:8050368; 1 more
- Fgf8 (fibroblast growth factor 8): (TS15, RNA in situ) PMID:21070765; (TS15, RNA in situ) PMID:12588859; 4 more
- Cops5: (TS15, RNA in situ) PMID:20059953; (TS17, RNA in situ) PMID:20059953
- Isl1: (TS15, RNA in situ) PMID:20059953; (TS17, RNA in situ) PMID:20059953
- Gsc: (TS17, RNA in situ) PMID:20059953; (TS17, RT-PCR) PMID:20016822
- Nfatc4: (TS15, RNA in situ) PMID:20059953; (TS17, RNA in situ) PMID:20059953
- Foxp1: (TS19, RNA in situ) PMID:26969076
- Pdlim4: (TS17, RNA in situ) PMID:20059953; (TS15, RNA in situ) PMID:20059953
- Barx2: (TS17, RNA in situ) PMID:20059953
- Notch1: (TS19, RNA in situ) PMID:37573008
- Irx6: (TS17, RNA in situ) PMID:20059953
- Mycn: (TS19, RNA in situ) PMID:11756639; (TS15, RNA in situ) PMID:20059953; 2 more
- Snw1 (SNW domain containing 1): (TS15, RNA in situ) PMID:20059953; (TS17, RNA in situ) PMID:20059953
- Plod2: (TS15, RNA in situ) PMID:16996725
- Scx: (TS17, RNA in situ) PMID:20059953
- Lhx6: (TS19, RNA in situ) PMID:26969076; (TS17, RNA in situ) PMID:9570771
- Phf12: (TS15, RNA in situ) PMID:20059953; (TS17, RNA in situ) PMID:20059953
- Thrap3: (TS15, RNA in situ) PMID:20059953
- Smad5: (TS17, western) PMID:38300806; (TS17, immunohistochemistry) PMID:38300806
- Sertad1: (TS17, RNA in situ) PMID:20059953; (TS15, RNA in situ) PMID:20059953
- Wnt4: (TS15, RNA in situ) PMID:35831952; (TS17, RNA in situ) PMID:35831952
- Lpar4: (TS15, RNA in situ) PMID:18924241
- Wnt2: (TS17, RNA in situ) PMID:35831952
- Nrp1: (TS17, RNA in situ) PMID:11231073
- S1pr2: (TS17, RNA in situ) PMID:18924241
- Frzb: (TS15, RNA in situ) PMID:9671940
- Dlx3: (TS15, RNA in situ) PMID:20059953
- Fgf20: (TS16, RNA in situ) PMID:11900978
- Tead2: (TS17, RNA in situ) PMID:20059953; (TS15, RNA in situ) PMID:20059953
- Ddx54: (TS15, RNA in situ) PMID:20059953
- Cdc5l: (TS17, RNA in situ) PMID:20059953; (TS15, RNA in situ) PMID:20059953
- Tle1: (TS17, RNA in situ) PMID:20059953; (TS15, RNA in situ) PMID:20059953
- Bach1: (TS15, RNA in situ) PMID:20059953
- Klk1b4: (TS18, northern) PMID:8050368
- Sqstm1 (sequestosome 1): (TS15, RNA in situ) PMID:20059953; (TS17, RNA in situ) PMID:20059953
- Tfdp1: (TS15, RNA in situ) PMID:20059953
- Trp53inp2: (TS15, RNA in situ) PMID:17238154; (TS17, RNA in situ) PMID:17238154
- Fscn1: (TS17, RNA in situ) PMID:15465486; (TS15, RNA in situ) PMID:15465486
- Zfp398: (TS15, RNA in situ) PMID:20059953; (TS17, RNA in situ) PMID:20059953
- Dlx1: (TS15, RNA in situ) PMID:9187081; (TS17, RT-PCR) PMID:31340933; 1 more
- Ntf3 (neurotrophin 3): (TS18, northern) PMID:8050368; (TS17, knock-in reporter) PMID:8922422
- Vps26b (VPS26 retromer complex component B): (TS17, RNA in situ) PMID:16190980
- Snai3: (TS15, RNA in situ) PMID:20059953
- Igdcc3: (TS17, RNA in situ) PMID:12533789
- Axin2: (TS17, RNA in situ) PMID:25190800
- Dnmt1: (TS15, RNA in situ) PMID:20059953; (TS17, RNA in situ) PMID:20059953
- Spry2: (TS15, RNA in situ) PMID:17693063
- Cad: (TS17, RNA in situ) PMID:22692683
- Smarca1: (TS15, RNA in situ) PMID:20059953
- Runx2: (TS19, knock-in reporter) PMID:9182764
- Amigo2: (TS17, RNA in situ) PMID:18848646
- Fzd1: (TS15, RNA in situ) PMID:35831952; (TS17, RNA in situ) PMID:35831952
- Men1: (TS17, RNA in situ) PMID:20059953
- Pou3f1: (TS15, RNA in situ) PMID:20059953; (TS17, RNA in situ) PMID:20059953
- Ran: (TS15, RNA in situ) PMID:11900983; (TS14, RNA in situ) PMID:11900983; 1 more
- Pax3: (TS17, RNA in situ) PMID:20059953
- Tle4: (TS17, RNA in situ) PMID:20059953
- Zfp24: (TS15, RNA in situ) PMID:18096443
- Nedd8: (TS15, RNA in situ) PMID:20059953; (TS17, RNA in situ) PMID:20059953
- Tcf3: (TS15, RNA in situ) PMID:20059953; (TS17, RNA in situ) PMID:20059953
- Prdm1: (TS17, RNA in situ) PMID:20059953
- Sp7: (TS15, RNA in situ) PMID:20059953
- Tgfbr2: (TS15, RNA in situ) PMID:8541216
- Polr3k: (TS17, RNA in situ) PMID:20059953; (TS15, RNA in situ) PMID:20059953
- Pbx3: (TS15, RNA in situ) PMID:16434237; (TS17, RNA in situ) PMID:16434237
- Enpp2: (TS17, RNA in situ) PMID:20059953
- Wls: (TS15, RNA in situ) PMID:26661618; (TS17, RNA in situ) PMID:26661618
- Glis1 (GLIS family zinc finger 1): (TS17, RNA in situ) PMID:12385751
- Cnot9: (TS15, RNA in situ) PMID:20059953; (TS17, RNA in situ) PMID:20059953
- Nfatc1: (TS17, RNA in situ) PMID:20059953
- Ddx1: (TS17, RNA in situ) PMID:12533789
- Tacc3: (TS15, RNA in situ) PMID:20059953; (TS17, RNA in situ) PMID:20059953
- Dnmt3a (DNA methyltransferase 3A): (TS17, RNA in situ) PMID:20059953
- Plagl2: (TS15, RNA in situ) PMID:20059953
- Ecd: (TS15, RNA in situ) PMID:20059953; (TS17, RNA in situ) PMID:20059953
- Carm1: (TS15, RNA in situ) PMID:19598128; (TS15, RNA in situ) PMID:20059953; 1 more
- Atf1: (TS17, RNA in situ) PMID:20059953; (TS15, RNA in situ) PMID:20059953
- Pla2g6 (phospholipase A2, group VI): (TS15, RNA in situ) PMID:20059953
- Rapgef5: (TS15, RNA in situ) PMID:31163262
- Hira: (TS17, RNA in situ) PMID:9063745
- Msx1: (TS16, knock-in reporter) PMID:9256350; (TS18, RNA in situ) PMID:18329379; 10 more
- Ephb4 (Eph receptor B4): (TS15, RNA in situ) PMID:11403717
- Hmgn5: (TS17, RNA in situ) PMID:20059953
- Zeb2: (TS17, RNA in situ) PMID:20059953; (TS15, RNA in situ) PMID:20059953
- St18: (TS17, RNA in situ) PMID:20059953
- Otx1: (TS15, RNA in situ) PMID:20059953
- Cdk4: (TS17, RNA in situ) PMID:12533789; (TS17, RNA in situ) PMID:20059953
- Meis2: (TS17, RNA in situ) PMID:20059953; (TS17, RNA in situ) PMID:9337138; 4 more
- Gli2: (TS18, RNA in situ) PMID:22178118
- Tle3: (TS15, RNA in situ) PMID:20059953; (TS17, RNA in situ) PMID:20059953
- Smarca4: (TS15, RNA in situ) PMID:20059953; (TS17, RNA in situ) PMID:20059953
- Pdlim1: (TS15, RNA in situ) PMID:20059953; (TS17, RNA in situ) PMID:20059953
- Set: (TS17, RNA in situ) PMID:15703188
- Gli3: (TS18, RNA in situ) PMID:22178118; (TS17, RNA in situ) PMID:20059953
- Sox9: (TS15, RNA in situ) PMID:20059953; (TS17, RNA in situ) PMID:20059953
- Lpar1 (lysophosphatidic acid receptor 1): (TS17, RNA in situ) PMID:18924241
- Phtf1: (TS17, RNA in situ) PMID:20059953
- Fem1c: (TS17, RNA in situ) PMID:20059953
- Zbtb18: (TS17, RNA in situ) PMID:20059953
- Pml: (TS17, RNA in situ) PMID:20059953
- Epha7: (TS17, RNA in situ) PMID:25073978
- Edn3: (TS15, RT-PCR) PMID:36637912
- Kit: (TS16, immunohistochemistry) PMID:27389484; (TS17, immunohistochemistry) PMID:27389484; 1 more
- Fgfr2: (TS17, RNA in situ) PMID:1667382
- Hsp90ab1: (TS15, RNA in situ) PMID:20059953; (TS17, RNA in situ) PMID:20059953
- Barx1: (TS17, RNA in situ) PMID:9541203; (TS17, RNA in situ) PMID:9541211; 5 more
- Ldb2: (TS15, RNA in situ) PMID:20059953; (TS17, RNA in situ) PMID:20059953
- Tfap2b: (TS15, RNA in situ) PMID:40355462; (TS17, RNA in situ) PMID:40355462; 1 more
- Tcf7: (TS15, RNA in situ) PMID:20059953; (TS15, RNA in situ) PMID:19303461; 2 more
- Id1: (TS18, RNA in situ) PMID:8405673; (TS16, RNA in situ) PMID:8405673
- Hes6: (TS17, RNA in situ) PMID:20059953
- Gna13: (TS15, RNA in situ) PMID:18924241; (TS17, RNA in situ) PMID:18924241
- Nr0b1: (TS17, RNA in situ) PMID:20059953
- Shox2: (TS19, RNA in situ) PMID:34861428
- Dlx2: (TS18, RNA in situ) PMID:18329379; (TS17, RNA in situ) PMID:11180832; 7 more
- Cdkn1c: (TS17, RNA in situ) PMID:12533789
- Six1: (TS15, RNA in situ) PMID:20059953; (TS17, RNA in situ) PMID:20059953
- Phf5a: (TS15, RNA in situ) PMID:20059953; (TS17, RNA in situ) PMID:20059953
- Ets2: (TS15, RNA in situ) PMID:20059953; (TS17, RNA in situ) PMID:20059953
- Bin3: (TS17, RNA in situ) PMID:12533789
- Prickle1 (prickle planar cell polarity protein 1): (TS17, RNA in situ) PMID:24689077
- Eya1: (TS19, RNA in situ) PMID:34861428; (TS17, RNA in situ) PMID:19235731
- Trp63: (TS16, RNA in situ) PMID:18586087; (TS15, RNA in situ) PMID:20059953; 2 more
- Ebf2 (early B cell factor 2): (TS15, RNA in situ) PMID:20059953; (TS17, RNA in situ) PMID:20059953; 1 more
- Zfp871: (TS17, RNA in situ) PMID:20059953
- Lpar2: (TS15, RNA in situ) PMID:18924241; (TS17, RNA in situ) PMID:18924241
- Mif: (TS17, RNA in situ) PMID:10473131
- Zscan2: (TS17, RNA in situ) PMID:20059953
- Papola: (TS15, RNA in situ) PMID:20059953; (TS17, RNA in situ) PMID:20059953
- Vps36: (TS19, RNA in situ) PMID:37573008; (TS17, RNA in situ) PMID:37573008
- Msx2: (TS18, RNA in situ) PMID:7577436; (TS17, RNA in situ) PMID:18572160; 5 more
- Smarce1: (TS15, RNA in situ) PMID:20059953; (TS17, RNA in situ) PMID:20059953
- Spi1: (TS15, RNA in situ) PMID:20059953
- Zfp692: (TS17, RNA in situ) PMID:20059953
- Kdm5a: (TS17, RNA in situ) PMID:20059953; (TS15, RNA in situ) PMID:20059953
- Bmp2: (TS15, RNA in situ) PMID:8651889; (TS17, RT-PCR) PMID:20016822
- Nrp2: (TS17, RNA in situ) PMID:11231073
- Srebf2: (TS17, RNA in situ) PMID:20059953
- Npas2: (TS17, RNA in situ) PMID:20059953
- Osr2: (TS17, RNA in situ) PMID:11520675
- Fzd9: (TS15, RNA in situ) PMID:35831952
- Alx4 (aristaless-like homeobox 4): (TS17, RNA in situ) PMID:11520673
- Dmrta2: (TS15, RNA in situ) PMID:22923088
- Robo1: (TS17, RNA in situ) PMID:10433822
- Hgs: (TS19, RNA in situ) PMID:37573008; (TS17, RNA in situ) PMID:37573008
- Cdk9: (TS15, RNA in situ) PMID:20059953
- Sart1: (TS15, RNA in situ) PMID:20059953
- Ist1: (TS17, RNA in situ) PMID:37573008; (TS19, RNA in situ) PMID:37573008
- Sall3 (spalt like transcription factor 3): (TS17, RNA in situ) PMID:20059953
- Lmo7: (TS17, RNA in situ) PMID:19035355
- Alx1: (TS17, RNA in situ) PMID:20059953; (TS17, RNA in situ) PMID:11520673
- Tardbp (TAR DNA binding protein): (TS17, RNA in situ) PMID:20059953; (TS15, RNA in situ) PMID:20059953
- Cnbp (cellular nucleic acid binding protein): (TS17, RNA in situ) PMID:20059953; (TS16, RNA in situ) PMID:12706888
- Wnt10b (WNT family member 10B): (TS15, RNA in situ) PMID:35831952
- Smarcb1: (TS15, RNA in situ) PMID:20059953; (TS17, RNA in situ) PMID:20059953
- Twist2: (TS15, RNA in situ) PMID:20059953; (TS17, RNA in situ) PMID:20059953
- Zbtb9: (TS15, RNA in situ) PMID:20059953
- Spry4: (TS18, knock-in reporter) PMID:29964027; (TS17, RNA in situ) PMID:29964027; 1 more
- Wnt9b: (TS17, RNA in situ) PMID:35831952; (TS17, RNA in situ) PMID:26661618; 2 more
- Pimreg: (TS17, RNA in situ) PMID:19383357
- Rnf14: (TS17, RNA in situ) PMID:20059953
- Smo: (TS18, RNA in situ) PMID:21859383
- Bak1: (TS17, RNA in situ) PMID:29775594
- Aldh1a2: (TS17, immunohistochemistry) PMID:11025231
- Siah2: (TS15, RNA in situ) PMID:20059953
- Plod3: (TS15, RNA in situ) PMID:16996725
- Phf1: (TS17, RNA in situ) PMID:20059953
- Taf1: (TS17, RNA in situ) PMID:20059953; (TS15, RNA in situ) PMID:20059953
- Gpc4 (glypican 4): (TS17, RNA in situ) PMID:17107664
- Epha2: (TS15, immunohistochemistry) PMID:8183555; (TS15, RNA in situ) PMID:11403717; 1 more
- Dusp6: (TS19, RNA in situ) PMID:34861428; (TS17, RNA in situ) PMID:12128234
- Tlx3: (TS15, RNA in situ) PMID:20059953; (TS17, RNA in situ) PMID:20059953
- Zfp326: (TS15, RNA in situ) PMID:20059953; (TS17, RNA in situ) PMID:20059953
- Hey2: (TS17, RNA in situ) PMID:20059953
- Hmga2: (TS15, RNA in situ) PMID:20059953; (TS17, RNA in situ) PMID:20059953
- Edn1 (endothelin 1): (TS15, RT-PCR) PMID:36637912
- Gpx4: (TS15, RNA in situ) PMID:16458079
- Panx1: (TS19, RNA in situ) PMID:26453396
- Mbnl1: (TS15, RNA in situ) PMID:12915312
- Chmp7: (TS17, RNA in situ) PMID:37573008; (TS19, RNA in situ) PMID:37573008
- Gabpb1: (TS17, RNA in situ) PMID:20059953
- Ifitm3: (TS17, RNA in situ) PMID:20016822
- Gdf11: (TS17, RNA in situ) PMID:10072786
- Tfam: (TS15, RNA in situ) PMID:20059953; (TS17, RNA in situ) PMID:20059953
- Mbnl3: (TS15, RNA in situ) PMID:12915312
- Bmp4: (TS17, RNA in situ) PMID:11165491; (TS17, RNA in situ) PMID:12086465; 2 more
- Rab15: (TS17, RNA in situ) PMID:20059953
- Ndn: (TS15, RNA in situ) PMID:20059953; (TS17, RNA in situ) PMID:20059953
- Id3: (TS15, RNA in situ) PMID:20059953; (TS17, RNA in situ) PMID:20059953
- Uhrf1: (TS15, RNA in situ) PMID:20059953; (TS17, RNA in situ) PMID:20059953
- Wnt7b: (TS15, RNA in situ) PMID:35831952; (TS17, RNA in situ) PMID:35831952
- Tcf4: (TS17, RNA in situ) PMID:20059953
- Arhgap29: (TS17, RNA in situ) PMID:23008150
- Hic1: (TS17, RNA in situ) PMID:40355462; (TS15, RNA in situ) PMID:40355462; 1 more

Identifier: EMAPA:16388
Parent terms: part of 1st branchial arch
Child terms with annotated genes: 1st branchial arch maxillary component ectoderm (28); 1st branchial arch maxillary component endoderm (3); 1st branchial arch maxillary component mesenchyme (40)
